Curated Gene Ontology annotations of one organism
Evidence codes: ISS sequence or structural similarity

cytoplasm (cellular component, GO:0005737)
- ogt (Methylated-DNA--protein-cysteine methyltransferase): located in, ISS

methylated-DNA-[protein]-cysteine S-methyltransferase activity (molecular function, GO:0003908)
- ogt: enables, ISS

Organism: Pyrococcus sp. NA2
